Organism: Homo sapiens
Source: ChEA3, ARCHS4 co-expression library
Content: the 300 genes whose expression follows the factor's most closely across public RNA-seq samples

Co-expressed genes (300):
WDR74, NRSN1, SACK1A, PLCG2, PTCH2, PPEF2, ZNF638, ATRNL1, H2BC17, MICA, MAPK9, H4C2, H2AC21, MACF1, H2BC5, TAF1D, H2BC4, PLLP, H2AC12, TMEM107, LRP1B, HERC1, VPS13D, H1-2, H2AC8,
H2AC4, BIRC6, H2AC7, H4C1, SPTBN1, GLRX5, BLTP1, H2BC11, H3C7, H3C1, SMG1P1, TMOD2, ARHGEF12, H2BC7, H2AC13, H3C2, H2BC10, H2BC13, WDFY3, RIMBP3C, SPTAN1, EIF4A2, H4C11, SYNE1, H3C15,
H3C14, ANK2, RNF169, H4C14, H3C13, SIAE, EML2, H2AC17, H1-3, H2BC8, H4C16, H4C4, AKT3, SMG1, H3C12, DYNC1H1, SMG1P3, H2BC18, GRIN2B, TRIO, RIMBP3, H3C8, TAOK1, KIAA1328, H4C5,
EIF4A1, SHC3, KALRN, RAPGEF4, MYCBP2, DMXL1, H1-4, H2AC19, DST, NUFIP2, NEDD4, MYO5A, ZNF483, FAT3, H2AC18, HECTD4, MGA, H4C8, H2BC15, ATP5PD, VPS13C, LPP, UNC80, H2BC12, MDN1,
UBR4, AKAP11, HERC2, ASH1L, RIMS1, LRBA, RPAP2, UTRN, CEP192, RLIM, SV2B, B4GALNT2, MAP2, ATP9B, PCNX1, MAN1A2, PSD3, ALMS1, H4C13, H3C4, TCF20, SFT2D2, RANBP2, REPS2, ZBTB37,
KCNB1, USP34, PLCB1, NSD1, FRK, CDC5L, KCNMA1, CIT, RBM15, PANK3, APC, HECTD1, MYO9A, PDE4D, ARHGAP21, MED13L, KCNA2, H2BC26, GXYLT1P3, UBR5, TRIP12, FSIP2, WDPCP, ARHGAP5, SCN8A,
ERC2, BLTP2, LNPEP, BLOC1S6, RASGRF2, PTAR1, SAMD13, NSFP1, ARHGAP32, ESYT2, NF1, ERBIN, MIPOL1, RAPGEF5, H2BC3, DDX6, SULT1B1, SACS, DYRK1A, ECPAS, VPS13B, DMXL2, ARFGEF2, PRKDC, BTBD8,
HUWE1, ZFHX3, CSKMT, ATP11B, EIF4B, BRWD1, RALGAPA1, WASH5P, ADAM22, PKNOX2, RYR2, SCN2A, ZFYVE9, DLG2, ZNF460, NFAT5, KMT2C, UGGT1, EXOC6B, FRMPD4, STXBP5L, SLK, ATXN3, VPS13A, ATP8A1,
GUCY1A2, BDP1, ASTN2, H2BC21, STUM, OSBPL10, H2AC11, CCDC125, SAMD12, PCLO, SLC8A1, NR2C2, URB1, PCBP1, UBR3, DOCK9, RREB1, GRIN2A, MT-CO1, H2AC16, ZNF75A, MPRIP, ATG2B, DGKH, PIK3R1,
CHML, MECOM, ZDBF2, ROCK2, KIAA1549L, CDK12, STRN, TNPO1, UHMK1, ELK4, MED13, GABRA4, KMT2D, ADGRB3, STXBP5, MT-ND4, GOLGB1, ICE1, HIVEP2, DDB1, AK5, USP24, FRYL, MAP1A, CREG2,
PEAK1, EPHA6, CHD6, TIGD1, H3C10, CLTC, ATM, ST8SIA1, SECISBP2L, BANF1, DGKI, AHNAK, TLN2, ERCC6, INTU, HLA-DQA1, SZT2, AFF4, GTF3C1, SMG1P7, SPTBN2, S1PR3, ZDHHC20, DNAJC10, DICER1,
MIB1, UNC13C, NBAS, NAPB, GRAMD1B, ADAM32, ADCY9, MT-CO2, KCNS2, HLA-V, DOCK3, UBE3C, RASEF, SLC1A2, POLR2J3, H3C11, ADAMTSL3, MICAL3, NOTCH2, SETX, ADGRL3, ASCC3, RNY4P13, DNM1P47, SMCHD1

Transcription factor: ZNF354B (zinc finger protein 354B)
